skin disease
Homo sapiens, DISEASES (Jensen lab), experiments channel; confidence from 1 to 5

An integumentary system disease that is located in skin.

Identifier: DOID:37
Synonyms: dermatoses; dermatosis; genodermatosis; skin and subcutaneous tissue disease; skin diseases; skin disorder
Parent terms: is a sensory system disease; is a integumentary system disease; is a Skin and Connective Tissue Diseases
Child terms with annotated genes: cutaneous lupus erythematosus (54); autoimmune disease of skin and connective tissue (655); pigmentation disease (240); dermatomyositis (11); granulomatosis with polyangiitis (6); reactive cutaneous fibrous lesion (8); dermatitis (268); photosensitivity disease (35); breast disease (427); hair disease (203); Infectious Skin Diseases (3); Acneiform Eruptions (199); Eczematous Skin Diseases (163); Skin Neoplasms (479); Erythema (64); Genetic Skin Diseases (212); Foot Diseases (166); Papulosquamous Skin Diseases (427); sebaceous gland disease (199); vascular skin disease (193)
Further genes annotated only to more specific terms: 1997

Genes annotated directly (1):
- SLC16A10 (solute carrier family 16 member 10): confidence 2, TIGA

Genes annotated directly: confidence 1, TIGA (21):
IFNA13, IFNA2, IFNA8, CFHR5, MAPK8IP3, IFNA6, ALK, CLIP4, IFT140, CRAMP1, JPT2, BBS4, KLHL9, ADPGK, CFHR4, IFNA5, CFHR2, SMCP, HACE1, CFHR1, IFNA1
